trimethylthiazole chemotaxis defective
Caenorhabditis elegans, WormBase phenotype annotations

Failure to execute characteristic response to trimethylthiazole compared to control. In C. elegans, animals move towards typically attractive concentrations of trimethylthiazole.

Identifier: WBPhenotype:0001086
Parent terms: is a odorant positive chemotaxis defective; is a trimethylthiazole chemotaxis variant

Genes whose perturbation gives this phenotype (11):
- daf-16 (Forkhead box protein O): (allele) WBPaper00004310
- egl-32: (allele) WBPaper00004310
- egl-4 (cGMP-dependent protein kinase;cGMP-dependent protein kinase egl-4): (allele) WBPaper00004310
- odr-3 (Guanine nucleotide-binding protein alpha-17 subunit): (allele) WBPaper00001786
- odr-4 (Odorant response abnormal protein 4): (allele) WBPaper00001786
- odr-6: (allele) WBPaper00001786
- odr-7 (Nuclear hormone receptor family member odr-7): (allele) WBPaper00002090
- R13H8.3 (ncRNA): (allele) WBPaper00004310
- R13H8.4 (ncRNA): (allele) WBPaper00004310
- R13H8.5 (ncRNA): (allele) WBPaper00004310
- R13H8.6: (allele) WBPaper00004310
